cellular response to organic substance (GO:0071310)
Homo sapiens, miEAA, GO Annotations indirect mature

microRNAs (74):
hsa-miR-520d-5p, hsa-miR-6800-5p, hsa-miR-664a-3p, hsa-miR-202-3p, hsa-miR-1-3p, hsa-miR-6515-3p, hsa-miR-4712-3p, hsa-miR-433-3p, hsa-miR-24-3p, hsa-miR-379-5p, hsa-let-7f-5p, hsa-miR-4500, hsa-miR-130b-3p, hsa-miR-19b-1-5p, hsa-miR-557, hsa-miR-3927-3p, hsa-miR-6831-5p, hsa-miR-1294, hsa-miR-106a-5p, hsa-miR-337-3p, hsa-miR-8060, hsa-miR-877-3p, hsa-miR-155-5p, hsa-miR-98-5p, hsa-miR-199a-5p,
hsa-miR-6837-3p, hsa-miR-202-5p, hsa-miR-204-5p, hsa-miR-670-3p, hsa-let-7c-5p, hsa-miR-3666, hsa-miR-4769-3p, hsa-miR-21-5p, hsa-miR-1236-3p, hsa-miR-507, hsa-miR-1279, hsa-let-7d-5p, hsa-let-7g-5p, hsa-miR-125a-5p, hsa-miR-33b-5p, hsa-miR-3680-3p, hsa-miR-6074, hsa-let-7i-5p, hsa-miR-34a-5p, hsa-miR-301b-3p, hsa-miR-450b-5p, hsa-miR-524-5p, hsa-miR-7154-5p, hsa-miR-124-3p, hsa-miR-4710,
hsa-miR-4328, hsa-miR-6754-3p, hsa-miR-412-3p, hsa-miR-3529-5p, hsa-miR-4727-5p, hsa-miR-4458, hsa-miR-19a-5p, hsa-let-7e-5p, hsa-miR-887-3p, hsa-miR-130a-3p, hsa-miR-335-5p, hsa-miR-301a-3p, hsa-let-7a-5p, hsa-miR-648, hsa-miR-19b-2-5p, hsa-miR-454-3p, hsa-miR-6738-3p, hsa-miR-33a-5p, hsa-miR-1298-5p, hsa-miR-759, hsa-miR-5001-3p, hsa-miR-6817-5p, hsa-miR-4295, hsa-let-7b-5p
